# NOD1

Organism: Homo sapiens
Source: miEAA, miRTarBase mature

microRNAs (2):
hsa-miR-1250-3p, hsa-miR-34a-5p
